# endosomal scaffold complex

Organism: Homo sapiens
Source: Harmonizome dataset COMPARTMENTS Text-mining Protein Localization Evidence Scores
Set type: cellular component
Association: protein-cellular component associations from automated text-mining of biomedical literature
Measurement: association by text-mining

A protein complex that contains MAPKSP1 (MP1, Map2k1ip1) and ROBLD3 (p14, Mapbpip), is anchored to late endosomes, and is involved in selective activation of the ERK1 in ERK/MAPK signaling. (Gene Ontology, GO_0032969)

Genes (23):
OCIAD1, TMEM106B, WDR83, APPL1, TOM1, TOLLIP, RALGDS, HAX1, LAMTOR4, TFEB, PRDX2, MAP2K1, NEDD4, LAMTOR5, LAMP2, EEA1, HNF4A, ZHX2, RUVBL2, ELANE, LAMP1, MTOR, STAT3
